Set: Never smoked tobacco 22506 114
Species: Homo sapiens
Database: Enrichr library UK Biobank GWAS v1
Set type: genes mapped to variants associated with a trait
Resource: https://www.ukbiobank.ac.uk/tag/gwas/

Genes (9):
- EPHX2 (epoxide hydrolase 2)
- AS3MT (arsenite methyltransferase)
- EBF2 (EBF transcription factor 2)
- MSX2 (msh homeobox 2)
- NCAM1 (neural cell adhesion molecule 1)
- CNNM2 (cyclin and CBS domain divalent metal cation transport mediator 2)
- TRIML1 (tripartite motif family like 1)
- ZIC4 (Zic family zinc finger 4)
- CUX2 (cut like homeobox 2)
